Organism: Mus musculus
Source: miEAA, miRTarBase mature

microRNAs (12):
- mmu-miR-155-5p
- mmu-miR-320-3p
- mmu-miR-365-3p
- mmu-miR-466b-3p
- mmu-miR-466c-3p
- mmu-miR-466f-3p
- mmu-miR-466p-3p
- mmu-miR-5098
- mmu-miR-5123
- mmu-miR-743a-3p
- mmu-miR-743b-3p
- mmu-miR-96-5p

microRNA set: Cpd
